Organism: Homo sapiens
Source: Enrichr library Rummagene transcription factors
Set type: gene sets mined from supplementary tables of open-access papers
Resource: https://rummagene.com/

Genes (1497):
AAMDC, ABCA8, ABCC10, ABCC3, ABCG1, ABHD3, ABHD6, ABI1, ABR, ACACB, ACADVL, ACAP2, ACSL1, ACSM5, ACTN1, ACTR3, ADA, ADAM10, ADAM19, ADAM28, ADAM8, ADAMDEC1, ADAMTS1, ADAMTS3, ADAMTSL3,
ADCY7, ADCY9, ADD1, ADD3, ADGRA3, ADGRB3, ADGRE2, ADGRE5, ADGRG2, ADGRL4, ADH1A, ADH1B, ADH1C, ADH5, ADIPOQ, ADK, ADORA3, AGFG1, AGPAT5, AGTR1, AHNAK2, AIF1, AIM2, AIP, AK1,
AKAP12, AKR1B1, AKR1C1, AKR1C2, AKR1C3, AKR1C4, AKR7A2, AKR7A3, AKR7L, ALDH1A1, ALDH1A3, ALDH3A2, ALDH6A1, ALDH7A1, ALOX5, ALOX5AP, ALPL, AMOTL2, AMPD3, ANGPT1, ANGPT2, ANGPTL2, ANK2, ANK3, ANKH,
ANKMY2, ANXA4, AOC3, AP1B1, AP2M1, APBB2, APLP2, APOBEC3B, APOBEC3D, APOBEC3F, APOBEC3G, APOBEC3H, APOC1, APOE, APOL1, APOL2, APOL3, APOL4, APOLD1, AQP9, ARB2A, AREL1, ARFGEF2, ARFIP1, ARHGAP12,
ARHGAP25, ARHGDIB, ARHGEF10, ARHGEF18, ARHGEF2, ARHGEF40, ARL1, ARL2, ARL4C, ARL6IP4, ARL6IP5, ARMCX1, ARMCX2, ARPC1A, ARPC2, ARPC3, ARPC5L, ASAP2, ASPH, ASPN, ATF5, ATOX1, ATP13A3, ATP1A2, ATP1B1,
ATP2A2, ATP2B1, ATP5F1E, ATP5F1EP2, ATP6V0E1, ATP9A, ATR, ATRN, AUTS2, AXL, AZIN1, B9D1, BACE1, BACH1, BASP1, BAZ1A, BCAT1, BCL10, BCL11B, BCL2A1, BCL2L2, BDH2, BEGAIN, BEX3, BGN,
BHMT2, BIRC3, BLNK, BLVRA, BMERB1, BMP2K, BRD3OS, BRD4, BRINP1, BSG, BTC, BTN2A1, BTN2A2, BTN2A3P, C3, C3AR1, C5AR1, C7, CA12, CADM3, CALD1, CALHM2, CAMSAP2, CANX, CAPN2,
CAPN7, CAPRIN1, CAPZA1, CARM1, CASP1, CAT, CAVIN1, CBLB, CBX1, CBX7, CCDC69, CCL18, CCL2, CCL3, CCL3L1, CCL3L3, CCL4, CCL4L1, CCL4L2, CCL5, CCL8, CCN1, CCN2, CCN5, CCND1,
CCND2, CCNG2, CCR1, CCR2, CCR5, CCR7, CD14, CD151, CD163, CD164, CD19, CD2, CD200, CD209, CD247, CD27, CD36, CD37, CD38, CD3D, CD3E, CD40, CD44, CD47, CD48,
CD52, CD53, CD69, CD79A, CD86, CD8A, CD9, CD93, CD99, CDC42, CDC42EP3, CDC42EP4, CDC50B, CDK14, CDKN1C, CDKN2C, CDO1, CDV3, CEBPA, CEBPB, CELF2, CEMIP, CEMIP2, CERS6, CETN2,
CETN3, CFAP20, CFB, CFD, CFH, CFI, CFLAR, CH25H, CHD1, CHD9, CHN1, CHORDC1, CHPT1, CHRDL1, CHST15, CHST3, CIDEC, CILP, CIRBP, CKB, CKS1B, CKS2, CLCN3, CLEC10A, CLEC4A,
CLEC7A, CLIC4, CLIC5, CLIP1, CLK4, CLSTN1, CLU, CMKLR2, CMTM6, CNDP2, CNOT7, COL14A1, COL15A1, COL16A1, COL1A1, COL8A2, COLEC12, COMP, COPB1, COPZ2, CORO1A, COX5A, COX7A1, COXFA4L2, CP,
CPA3, CPE, CPQ, CR1, CR1L, CREB1, CREBL2, CRELD2, CRISPLD2, CRLF1, CRLF3, CRTAC1, CRYAB, CRYL1, CRYZ, CSF1, CSF2RB, CSK, CSN1S1, CSPG4, CST7, CTDSPL, CTSA, CTSB, CTSC,
CTSF, CTSH, CTSL, CTSO, CTSS, CTSV, CTSZ, CUL4A, CUL4B, CUX1, CX3CR1, CXCL1, CXCL10, CXCL11, CXCL12, CXCL13, CXCL2, CXCL3, CXCL5, CXCL6, CXCL9, CXCR4, CYB5R1, CYB5R3, CYBB,
CYBC1, CYBRD1, CYCS, CYFIP2, CYLD, CYP1B1, CYRIA, CYRIB, CYTH1, CYTIP, DAG1, DAPP1, DARS1, DAZAP2, DBI, DCK, DCN, DCTD, DCUN1D4, DDAH1, DDAH2, DDIT4, DDR2, DDX18, DDX39A,
DENND1B, DENND2B, DENND2D, DERL1, DERL2, DGKA, DHRS9, DIAPH2, DICER1, DIO2, DIP2C, DLC1, DLG5, DLX4, DMXL2, DNAJA1, DNAJB9, DNASE1L3, DNMT1, DOCK10, DOCK2, DOK2, DPM3, DPY19L4, DRAM1,
DSE, DST, DSTN, DUSP3, DUSP5, DUSP6, DYNC2LI1, DYNLT1, EAF2, ECT2, EDF1, EDNRB, EEF2, EFEMP1, EFEMP2, EFNA5, EFS, EGFR, EGR1, EGR3, EID1, EIF3E, EIF4B, EIF4E2, ELF4,
EML1, EMP2, ENAH, ENPP1, ENPP4, ENTPD4, EPB41L1, EPB41L2, EPB41L3, EPHA3, EPHX1, EPS8, EPYC, ERLIN1, ESD, ESR1, ETFB, ETNK1, EVI2A, EVI2B, EXT2, EXTL2, EZH1, EZR, F13A1,
F2R, FABP4, FADS3, FAH, FAM114A1, FAM13A, FAM13B, FAS, FAT4, FAXDC2, FBLN5, FBN1, FCER1G, FCGR2A, FCGR2B, FCGR2C, FCGR3A, FCGR3B, FCGRT, FCHSD2, FCMR, FCN1, FCN2, FERMT2, FGD2,
FGFR1, FGL2, FGR, FHL1, FIS1, FKBP11, FLI1, FLNB, FLVCR2, FN1, FNBP1, FNBP1L, FOS, FOXC1, FOXO1, FPR1, FRMD4B, FTO, FTSJ1, FUCA1, FUT8, FXYD1, FYB1, FYCO1, FZD2,
FZD4, FZD6, FZD7, G0S2, GABARAPL1, GABARAPL3, GABRA4, GABRB1, GAL3ST4, GALNT10, GALNT6, GAREM1, GAS1, GAS7, GATA3, GBP1, GBP2, GBP3, GCA, GCH1, GCHFR, GEM, GET1, GET3, GFRA2,
GGH, GHR, GIMAP4, GIMAP6, GLT8D2, GLUD1, GLUD2, GMFG, GNA11, GNAL, GNAS, GNG10, GNG12, GNPTAB, GPAA1, GPC5, GPR153, GPR183, GPR88, GPRASP1, GPRC5B, GPSM2, GPSM3, GPX3, GPX4,
GRB2, GRK5, GSAP, GSN, GSPT1, GSTM1, GSTM2, GSTM3, GSTM5, GSTT1, GTF2F1, GTF3A, GUK1, GULP1, GYG1, GYPC, GZMA, GZMB, GZMH, GZMK, H2AZ1, H2AZ2, HADH, HADHA, HBB,
HBD, HBEGF, HCLS1, HDAC1, HDDC2, HERPUD1, HES1, HEXA, HEY1, HIF1A, HLA-DMA, HLA-DMB, HLA-DOB, HLA-DQB1, HLA-DQB2, HLA-DRA, HLA-DRB1, HLA-DRB3, HLA-DRB4, HLA-DRB5, HLF, HLTF, HMGA1, HMGN2, HNRNPA0,
HNRNPAB, HNRNPH3, HOXA10, HOXC10, HPGDS, HPRT1, HPSE, HSP90AB1, HSP90AB3P, HSP90B1, HSP90B2P, HSPA12A, HSPA13, HSPB1, HSPB2, HSPBAP1, HSPH1, HTATIP2, HTATSF1, HTR2A, HTRA1, HYOU1, ICA1, ICAM1, ICAM2,
ID1, ID3, ID4, IDH2, IDO1, IER5, IFIH1, IFNAR2, IGF1, IGF2R, IGFBP2, IGFBP5, IGFBP6, IGFLR1, IGLL1, IGLL5, IGSF6, IL10RA, IL11RA, IL13RA1, IL15, IL15RA, IL16, IL1RN, IL21R,
IL27RA, IL2RB, IL2RG, IL6, IL6R, IL6ST, IL7, IL7R, IMPDH2, INPP5D, INTS6, IQGAP2, IRAG2, IRF1, IRF2, IRF4, IRF7, IRF8, IRF9, ISG20, ISLR, ITGA4, ITGA7, ITGAL, ITGAV,
ITGB1BP1, ITGB2, ITGBL1, ITIH5, ITM2B, ITM2C, JCHAIN, KANK1, KANK2, KARS1, KAT6B, KAZALD1, KCNJ2, KCTD3, KDELR3, KDM2A, KDM5A, KHDRBS1, KHDRBS3, KIF1B, KIT, KLC1, KLF4, KLF6, KLHL2,
KPNA2, KPNA3, KPNB1, KRAS, KRIT1, KYNU, LAMA2, LAMB2, LAMP2, LAMP3, LANCL1, LAP3, LARP6, LAT2, LAX1, LBP, LBR, LCK, LCP1, LCP2, LEF1, LEPROTL1, LGALS2, LGALS3, LGALS3BP,
LHFPL6, LILRA1, LILRA2, LILRA3, LILRA4, LILRA6, LILRB1, LILRB2, LILRB5, LIMCH1, LIPA, LMNA, LMOD1, LOXL1, LOXL2, LPAR1, LPL, LPXN, LRIG1, LRP1, LRP1B, LRPAP1, LRRC15, LRRC17, LRRC2,
LRRC59, LRRC8D, LRRFIP1, LSP1, LTB, LTBP3, LTBP4, LTC4S, LXN, LY75, LY75-CD302, LY96, LYN, LYPLA1, LYVE1, LYZ, LZTFL1, MAB21L2, MACROH2A1, MAFF, MAGED1, MAGED2, MAGI2, MAL, MAN2A1,
MANF, MAOA, MAP1A, MAP3K5, MAP3K8, MAP4, MAP7D3, MAPK1IP1L, MAPK7, MAPKAPK2, MAPRE2, MARCHF1, MARCHF3, MARCKS, MARCKSL1, MAX, MBD2, MBP, MBTPS1, MCFD2, MCL1, MCM5, MCOLN3, MCTP1, MCUB,
MCUR1, ME1, MEF2A, MEIS2, MEOX1, MERTK, MEST, MFAP4, MFAP5, MFHAS1, MFSD1, MGAT1, MGAT2, MGAT4C, MGP, MICA, MICALL1, MICB, MICOS10-NBL1, MINDY2, MKRN1, MKRN4P, MMD, MMP1, MMP3,
MMP9, MMUT, MN1, MOB1A, MORC4, MORF4L1, MOXD1, MPZL1, MRC1, MRC2, MREG, MS4A1, MS4A2, MS4A4A, MS4A4E, MS4A6A, MS4A6E, MSL3, MTDH, MTHFD2, MTMR11, MTSS1, MTUS1, MX1, MX2,
MXRA7, MXRA8, MYCBP2, MYD88, MYG1, MYH10, MYH11, MYO1B, MYO1F, MZB1, N4BP1, NAA15, NAGA, NAIP, NAMPT, NANS, NAP1L3, NAV2, NAXD, NBL1, NBN, NBR1, NCF1, NCF1B, NCF1C,
NCF2, NCF4, NCKAP1L, NCOA3, NCOR2, NDFIP1, NDN, NDNF, NDRG2, NDUFA13, NDUFAF3, NDUFB7, NEBL, NECAP2, NECTIN2, NEDD9, NEK1, NENF, NET1, NFATC2IP, NFE2L1, NFE2L3, NFIB, NFIL3, NFKBIA,
NFKBIE, NFYC, NIBAN1, NID2, NIPBL, NIPSNAP3A, NIPSNAP3B, NKG7, NLGN4X, NLGN4Y, NMD3, NME3, NMI, NOD2, NOVA1, NPC1, NQO1, NR3C2, NSA2, NTRK2, NUCB1, NUDT21, NUMA1, NUP50, NUP62,
NUP98, NUPR1, NUSAP1, OAS2, OBSL1, OGA, OGN, OLR1, OPN3, OPTN, ORMDL2, OSBPL3, OSR2, OSTF1, OXCT1, P4HTM, PAK2, PALMD, PAM, PAPOLA, PAPSS1, PAPSS2, PARP12, PARVA, PBX1,
PCDH17, PCDH9, PCGF2, PCK1, PCLAF, PCNP, PCOLCE, PCOLCE2, PDE1A, PDGFD, PDGFRA, PDK2, PDLIM1, PDLIM5, PDPN, PDXK, PDZRN4, PEA15, PEBP1, PECAM1, PEG3, PELI1, PENK, PEX5, PFKFB3,
PFN2, PGF, PGK1, PGRMC1, PHF11, PHF3, PHLPP1, PHTF2, PID1, PIK3CD, PIK3R1, PILRB, PIM1, PIM2, PITPNA, PJA2, PKD2, PLA2G15, PLA2G2D, PLAAT3, PLAC8, PLAUR, PLCB1, PLCG2, PLD1,
PLEK, PLEKHA1, PLEKHB2, PLEKHO1, PLIN1, PLIN2, PLK2, PLN, PLPP1, PLPP3, PLS3, PLSCR1, PLSCR4, PLVAP, PLXNC1, PMP22, PNMA8A, PNP, PNRC2, POLR1D, POLR2E, POMP, POSTN, PPIC, PPL,
PPP1CC, PPP1R1A, PPP1R3C, PPP1R7, PPP2CA, PPP3CA, PRDX6, PRELP, PREPL, PRF1, PRG4, PRKAR1A, PRKCB, PRKCH, PRKD2, PRKX, PRKY, PRNP, PROS1, PRPF40A, PRPF8, PRRC2C, PRRX1, PRUNE2, PSAP,
PSD3, PSD4, PSIP1, PSMA5, PSMB10, PSMB2, PSMB8, PSMB9, PSMC3, PSME1, PTDSS1, PTGDS, PTGER4, PTGES, PTGS1, PTN, PTP4A2, PTP4A3, PTPN1, PTPN11, PTPN2, PTPN6, PTPN7, PTPRC, PTPRCAP,
PTPRD, PTPRE, PTPRF, PTTG1, PTTG2, PTTG3P, PURA, PVRIG, PXDC1, QPCT, RAB11FIP1, RAB20, RAB22A, RAB27A, RAB29, RAB40A, RAB40AL, RAB40B, RABGAP1L, RAC1, RAC2, RACGAP1, RAD23B, RALA, RALGDS,
RAP1B, RAP1BL, RAP2A, RARRES2, RASGRP1, RASSF2, RASSF4, RBCK1, RBFOX2, RBM47, RBP4, RCN1, RCN3, RDX, RECK, RECQL, REL, RESF1, REV3L, RFTN1, RFX5, RGL1, RGS1, RGS2, RHBDF2,
RHOBTB3, RHOQ, RIGI, RIOK3, RIPOR2, RMDN3, RNASE4, RNASE6, RNASET2, RND3, RNF146, RNF6, RP2, RPA1, RPL12, RPL15, RPL22, RPL24, RPL3, RPL31, RPL37A, RPL37AP8, RPL7, RPL8, RPLP0,
RPLP0P6, RPS21, RPS6KA1, RPS9, RRM2, RUBCNL, RUNX1T1, RUNX3, RYBP, RYK, S100A13, S100A6, S100A8, S100A9, SACS, SAMSN1, SAP18, SAR1B, SASH1, SASH3, SAT1, SATB1, SAXO6, SCAMP1, SCARA3,
SCO2, SCP2, SCRG1, SCRN1, SDC1, SDC2, SDC3, SDCBP, SDF2L1, SDF4, SEC14L1, SEC23B, SEC24A, SEC63, SECTM1, SEL1L3, SELE, SELENBP1, SELENOW, SELPLG, SEMA3A, SEMA3C, SEMA3E, SEMA3G, SEMA4A,
SEMA4C, SEMA4D, SEMA5A, SEPHS1, SEPTIN10, SEPTIN6, SEPTIN9, SERBP1, SERPINA1, SERPINA3, SERPINA5, SERPINB9, SERPINE1, SERPINE2, SETBP1, SFRP1, SGCB, SGPL1, SH2D2A, SH3YL1, SHANK2, SHC1, SIGLEC1, SIGLEC24P, SIGLECL1,
SIK1, SINHCAF, SIPA1L1, SIX1, SIX3, SKAP2, SKP1, SLAMF1, SLAMF7, SLAMF8, SLC16A7, SLC1A1, SLC22A17, SLC23A2, SLC25A24, SLC29A1, SLC2A14, SLC2A3, SLC2A5, SLC31A1, SLC31A2, SLC38A1, SLC39A14, SLC39A6, SLC39A8,
SLC5A3, SLC9D1, SLCO4A1, SLIT3, SMAD3, SMARCA1, SMARCA2, SMC1A, SMCHD1, SMCO4, SMOX, SMPDL3A, SMURF2, SNAP23, SNED1, SNN, SNRK, SNX1, SNX10, SNX7, SOAT1, SOBP, SOCS6, SORBS1, SORBS2,
SORBS3, SOX5, SOX9, SP100, SP110, SP140, SP140L, SPAG16, SPAG4, SPARCL1, SPCS2, SPCS3, SPEN, SPINT2, SPOCK1, SPOCK2, SPRED2, SPRY2, SPTAN1, SPTBN1, SPTSSA, SRGN, SRI, SRP19, SRP72,
SRPX, SRRM2, SRSF1, SRSF7, SRSF8, SSBP2, SSPN, SSR1, ST13, ST13P4, ST13P5, ST6GAL1, STAG2, STAT1, STEAP3, STEAP4, STK10, STK17B, STK26, STK38, STX6, STXBP1, SUB1, SULF1, SUSD5,
SUSD6, SV2B, SVIL, SYBU, SYK, SYNCRIP, SYNGR2, SYNM, TAC1, TACC2, TANK, TAP1, TAPBP, TASP1, TBC1D16, TBC1D9, TBL1XR1, TCEA2, TCERG1, TCF12, TCF7L1, TCF7L2, TECR, TENT5A, TENT5C,
TFPI, TFRC, TGFB2, TGFBI, TGFBR3, TGM2, THBS1, THBS4, THEMIS2, TIAL1, TIMP2, TIMP3, TIMP4, TLR2, TM2D1, TMEM100, TMEM123, TMEM135, TMEM176A, TMEM176B, TMEM184B, TMEM230, TMEM43, TMEM47, TMEM50B,
TMEM70, TMOD1, TMX1, TMX4, TNFAIP3, TNFAIP6, TNFAIP8, TNFRSF10A, TNFRSF10B, TNFRSF10C, TNFRSF10D, TNFRSF11B, TNFRSF17, TNFRSF1B, TNFSF10, TNIP1, TNIP2, TNKS, TNKS2, TNPO1, TNS1, TNS3, TOMM20, TOR1AIP1, TOX,
TPCN1, TPD52, TPD52L1, TPI1, TPPP3, TPSAB1, TPSB2, TPST1, TRAF3IP3, TREM1, TREM2, TRHDE, TRIB1, TRIL, TRIM2, TRIP6, TRMT5, TRPC1, TRPV2, TSKU, TSPAN13, TSPAN3, TSPAN6, TSPAN7, TTC28,
TUBA4A, TUBB6, TWF1, TWIST1, TXN, TXNDC15, TYMP, TYMS, UBA3, UBE2D1, UBE2E3, UBE2G1, UBE2I, UBE2J1, UBE2L6, UBL3, UBQLN4, UCP2, UGCG, UPF3A, USP11, USP3, UST, VAMP5, VCAN,
VDAC1, VDAC3, VDR, VEGFA, VEGFC, VGLL4, VKORC1, VOPP1, VPS28, VPS33B, VPS51, VRK2, VWA5A, WARS1, WASF3, WASHC4, WDR13, WDR83OS, WIF1, WIPF1, WIPI1, WTAP, WWTR1, XBP1, XYLT1,
YBX1, YES1, YIPF1, YME1L1, YWHAB, YWHAQ, ZBTB16, ZBTB18, ZBTB20, ZC3H15, ZCCHC14, ZCCHC24, ZFP36L2, ZFPM2, ZFR, ZFTA, ZFYVE21, ZIC1, ZMIZ2, ZMYND11, ZNF267, ZSCAN18

Gene set: PMC7220941-41598 2020 64431 MOESM2 ESM.xlsx-WS1 2019 Affy IDs RA-STvsOA-ST-Unnamed 2 PAX3
Study: PMC7220941
